GO term: peptidyltransferase activity
Species: Mus musculus
Database: Gene Ontology annotations
Description: Catalysis of the reaction: peptidyl-tRNA(1) + aminoacyl-tRNA(2) = tRNA(1) + peptidylaminoacyl-tRNA(2). This reaction is catalyzed by a ribozyme.
Identifier: GO:0000048
Parent terms: is a aminoacyltransferase activity; is a catalytic activity, acting on a protein; is a catalytic activity, acting on a tRNA
Aspect: molecular function
Evidence codes: IDA direct assay; IEA electronic annotation; ISO sequence orthology; NAS non-traceable author statement

Genes annotated directly (2):
- Ggt1 (gamma-glutamyltransferase 1): enables, ISO
- Ggt5 (gamma-glutamyltransferase 5): enables, IEA; ISO

Complexes and other annotated entities (4):
- 39S mitochondrial large ribosomal subunit: enables, NAS PMID:27023846
- 60S cytosolic large ribosomal subunit: enables, NAS PMID:25901680
- 60S cytosolic large ribosomal subunit, striated muscle variant: enables, NAS PMID:25901680
- 60S cytosolic large ribosomal subunit, testis-specific variant: enables, IDA PMID:36517592
